carbohydrate metabolic process
Bos taurus, Gene Ontology annotations

The chemical reactions and pathways involving carbohydrates, any of a group of organic compounds based of the general formula Cx(H2O)y.

Identifier: GO:0005975
Synonyms: carbohydrate metabolism
Parent terms: is a primary metabolic process
Child terms with annotated genes: polysaccharide metabolic process (35); monosaccharide metabolic process (94); hexitol metabolic process (1); glycerol metabolic process (16); oligosaccharide metabolic process (30); carbohydrate biosynthetic process (61); carbohydrate catabolic process (76); carbohydrate phosphorylation (7)
Aspect: biological process
Evidence codes: IBA biological aspect of ancestor; IEA electronic annotation; ISS sequence or structural similarity

Genes annotated directly (8):
- CS (citrate synthase): involved in, IBA; IEA
- PGM1 (phosphoglucomutase 1): involved in, IEA; IBA
- GPD1 (glycerol-3-phosphate dehydrogenase 1): involved in, IEA; ISS
- B3GAT1 (beta-1,3-glucuronyltransferase 1): involved in, IBA
- AMY2B (amylase, alpha 2B (pancreatic)): involved in, IEA; IBA
- B3GAT3 (beta-1,3-glucuronyltransferase 3): involved in, IBA
- LOC539383 (alpha-amylase 2B): involved in, IEA; IBA
- SIAE (sialic acid acetylesterase): involved in, IBA; IEA

Genes annotated directly: involved in, IEA (135):
- ABO (ABO, alpha 1-3-N-acetylgalactosaminyltransferase and alpha 1-3-galactosyltransferase)
- ADPGK (ADP dependent glucokinase)
- AGL (amylo-alpha-1, 6-glucosidase, 4-alpha-glucanotransferase)
- B4GALT1 (beta-1,4-galactosyltransferase 1)
- B4GALT2 (beta-1,4-galactosyltransferase 2)
- B4GALT3 (beta-1,4-galactosyltransferase 3)
- B4GALT4 (beta-1,4-galactosyltransferase 4)
- B4GALT5 (beta-1,4-galactosyltransferase 5)
- B4GALT6 (beta-1,4-galactosyltransferase 6)
- CASD1 (CAS1 domain containing 1)
- CHI3L1 (chitinase 3 like 1)
- CHI3L2 (chitinase 3 like 2)
- CHIA (chitinase acidic)
- CHID1 (chitinase domain containing 1)
- CHST1 (carbohydrate sulfotransferase 1)
- CHST2 (carbohydrate sulfotransferase 2)
- CHST3 (carbohydrate sulfotransferase 3)
- CHST4 (carbohydrate sulfotransferase 4)
- CHST6 (carbohydrate sulfotransferase 6)
- CHST7 (carbohydrate sulfotransferase 7)
- CTBS (chitobiase)
- E1BBU8
- EDEM1 (ER degradation enhancing alpha-mannosidase like protein 1)
- EDEM2 (ER degradation enhancing alpha-mannosidase like protein 2)
- EDEM3 (ER degradation enhancing alpha-mannosidase like protein 3)
- F1MVE6
- F6QK68
- FBP1 (fructose-bisphosphatase 1)
- FBP2 (fructose-bisphosphatase 2)
- FGGY (FGGY carbohydrate kinase domain containing)
- FUCA1 (alpha-L-fucosidase 1)
- FUCA2 (alpha-L-fucosidase 2)
- FUT1 (fucosyltransferase 1)
- FUT2 (fucosyltransferase 2)
- FUT2B (fucosyltransferase 2B)
- GAA (alpha glucosidase)
- GALK2 (galactokinase 2)
- GALM (galactose mutarotase)
- GANAB (glucosidase II alpha subunit)
- GANC (glucosidase alpha, neutral C)
- GBA2 (glucosylceramidase beta 2)
- GBA3 (glucosylceramidase beta 3)
- GBE1 (1,4-alpha-glucan branching enzyme 1)
- GBGT1 (globoside alpha-1,3-N-acetylgalactosaminyltransferase 1)
- GCK (glucokinase)
- GFPT1 (glutamine--fructose-6-phosphate transaminase 1)
- GGTA1 (glycoprotein alpha-galactosyltransferase 1)
- GK (glycerol kinase)
- GK2 (glycerol kinase 2)
- GK5 (glycerol kinase 5)
- GLA (galactosidase alpha)
- GLB1 (galactosidase beta 1)
- GLB1L (galactosidase beta 1 like)
- GLB1L2 (galactosidase beta 1 like 2)
- GLB1L3 (galactosidase beta 1 like 3)
- GLT6D1 (glycosyltransferase 6 domain containing 1)
- GLT6D2 (glycosyltransferase 6 domain containing 2)
- GNPDA1 (glucosamine-6-phosphate deaminase 1)
- GNPDA2 (glucosamine-6-phosphate deaminase 2)
- GUSB (glucuronidase beta)
- HEXA (hexosaminidase subunit alpha)
- HEXB (hexosaminidase subunit beta)
- HEXD (hexosaminidase D)
- HK1 (hexokinase 1)
- HK2 (hexokinase 2)
- HK3 (hexokinase 3)
- HKDC1 (hexokinase domain containing 1)
- HYAL1 (hyaluronidase 1)
- HYAL2 (hyaluronidase 2)
- HYAL3 (hyaluronidase 3)
- HYAL4 (hyaluronidase 4)
- IDNK (IDNK gluconokinase)
- IDUA (alpha-L-iduronidase)
- KL (klotho)
- KLB (klotho beta)
- LANCL1 (LanC like glutathione S-transferase 1)
- LANCL2 (LanC like glutathione S-transferase 2)
- LANCL3 (LanC like family member 3)
- LCT (lactase)
- LCTL (lactase like)
- LOC100138271 (oviduct-specific glycoprotein-like)
- LOC100336900 (mannosidase, alpha, class 1B, member 1)
- LOC101904377 (beta-glucuronidase-like)
- LOC107132586 (epididymis-specific alpha-mannosidase-like)
- LOC509761 (hyaluronidase PH-20)
- LOC523503 (epididymis-specific alpha-mannosidase)
- LOC528518 (epididymis-specific alpha-mannosidase-like)
- LOC532207 (epididymis-specific alpha-mannosidase-like)
- LOC613282 (beta-galactosidase-1-like protein 2)
- LOC781835 (epididymis-specific alpha-mannosidase)
- LOC786974 (beta-hexosaminidase subunit beta)
- MAN1A1 (mannosidase alpha class 1A member 1)
- MAN1A2 (mannosidase alpha class 1A member 2)
- MAN1B1 (mannosidase alpha class 1B member 1)
- MAN1C1 (mannosidase alpha class 1C member 1)
- MAN2A1 (mannosidase alpha class 2A member 1)
- MAN2A2 (mannosidase alpha class 2A member 2)
- MAN2B1 (mannosidase alpha class 2B member 1)
- MAN2C1 (mannosidase alpha class 2C member 1)
- MANBA (mannosidase beta)
- MGAM (maltase-glucoamylase)
- MOGAT1 (monoacylglycerol O-acyltransferase 1)
- MOGS (mannosyl-oligosaccharide glucosidase)
- MPI (mannose phosphate isomerase)
- NAGA (alpha-N-acetylgalactosaminidase)
- NPL (N-acetylneuraminate pyruvate lyase)
- OVGP1 (oviductal glycoprotein 1)
- PARG (poly(ADP-ribose) glycohydrolase)
- PGGHG (protein-glucosylgalactosylhydroxylysine glucosidase)
- PGLS (6-phosphogluconolactonase)
- PGM2 (phosphoglucomutase 2)
- PGM2L1 (phosphoglucomutase 2 like 1)
- PGM3 (phosphoglucomutase 3)
- PGM5 (phosphoglucomutase 5)
- PHKA1 (phosphorylase kinase regulatory subunit alpha 1)
- PHKA2 (phosphorylase kinase regulatory subunit alpha 2)
- PHKB (phosphorylase kinase regulatory subunit beta)
- PYGB (glycogen phosphorylase B)
- PYGL (glycogen phosphorylase L)
- PYGM (glycogen phosphorylase, muscle associated)
- RENBP (renin binding protein)
- RPE (ribulose-5-phosphate-3-epimerase)
- SHPK (sedoheptulokinase)
- SI (sucrase-isomaltase)
- SLC3A1 (solute carrier family 3 member 1)
- SLC3A2 (solute carrier family 3 member 2)
- SPAM1 (sperm adhesion molecule 1)
- SPATA20 (spermatogenesis associated 20)
- SPSB1 (splA/ryanodine receptor domain and SOCS box containing 1)
- ST6GAL2 (ST6 beta-galactoside alpha-2,6-sialyltransferase 2)
- TALDO1 (transaldolase 1)
- TKFC (triokinase and FMN cyclase)
- TREH (trehalase)
- XYLB (xylulokinase)
- YDJC (YdjC chitooligosaccharide deacetylase homolog)

Further genes annotated to more specific terms (142):
ADIPOQ, AKR1A1, ALDOA, ALDOB, ALDOC, APOD, ATG12, ATG2A, ATG3, BPGM, CBR2, CHST10, CHST11, CHST12, CHST13, CHST15, CHST8, CHST9, COQ2, COQ3, CRTC2, CRY1, DCXR, DERPC, DHDH,
E1B959, ENO1, ENO2, ENO3, ENO4, ENOSF1, EPM2A, EXT1, EXT2, FBN1, FBN2, FPGT, FUOM, FUT4, FUT6, FUT9, G6PC1, G6PC2, G6PC3, G6PD, GALE, GALK1, GALT, GAPDH, GAPDHS,
GDPD2, GDPD3, GDPD4, GDPD5, GDPGP1, GNPTAB, GNPTG, GOT1, GPCPD1, GPD2, GPI, GSK3B, GSTO2, GULO, GYG1, GYG2, GYS1, GYS2, HAS1, HAS2, HAS3, HSD17B14, INS, KCNQ1, KHK,
LALBA, LOC112447087, LOC524642, LOC617301, LOC785216, LOC786996, LRP5, MDH2, MGAT2, MPDU1, NANS, NEU1, NEU2, NEU3, NEU4, NHLRC1, NR1D1, NUDT5, OMA1, OTOG, OTOGL, PC, PCK1, PCK2, PFKFB2,
PFKL, PFKM, PFKP, PGAM1, PGAM2, PGK1, PGK2, PGP, PHKG1, PHKG2, PKLR, PKM, PMM1, PMM2, POMK, PPARGC1A, PPP1R3C, PRKAG2, RB1CC1, RBKS, RGN, RPIA, SDS, SLC25A11, SLC25A13,
SORD, ST3GAL4, ST6GALNAC1, ST6GALNAC4, ST6GALNAC5, ST6GALNAC6, ST8SIA1, ST8SIA2, ST8SIA3, ST8SIA4, ST8SIA5, ST8SIA6, STBD1, TPI1, UCP2, UGP2, UXS1
